GO term: adrenomedullin receptor signaling pathway
Species: Macaca mulatta
Database: Gene Ontology annotations
Description: The series of molecular signals initiated by an extracellular adrenomedullin combining with a dimeric adrenomedullin receptor on the surface of the target cell.
Identifier: GO:1990410
Synonyms: AM receptor signaling pathway
Parent terms: is a calcitonin family receptor signaling pathway
Aspect: biological process
Evidence codes: IBA biological aspect of ancestor; IEA electronic annotation

Genes annotated directly (6):
- ADM2 (adrenomedullin 2): involved in, IBA; IEA
- ADM5 (adrenomedullin 5 (putative)): involved in, IBA
- RAMP3 (receptor activity modifying protein 3): involved in, IEA
- CALCRL (calcitonin receptor like receptor): involved in, IEA
- RAMP2 (receptor activity modifying protein 2): involved in, IEA
- ADM (adrenomedullin): involved in, IBA; IEA
